fatty acid beta-oxidation using acyl-CoA dehydrogenase
Homo sapiens, Harmonizome dataset GO Biological Process Annotations 2023

A fatty acid beta-oxidation pathway in which the initial step of each oxidation cycle, which converts an acyl-CoA to a trans-2-enoyl-CoA, is catalyzed by acyl-CoA dehydrogenase; the electrons removed by oxidation pass through the respiratory chain to oxygen and leave H2O as the product. Fatty acid beta-oxidation begins with the addition of coenzyme A to a fatty acid, and ends when only two or three carbons remain (as acetyl-CoA or propionyl-CoA respectively). (Gene Ontology, GO_0033539)

Link: http://amigo.geneontology.org/amigo/term/GO_0033539
Set type: biological process
Association: gene-biological process associations from curated gene annotations
Measurement: association by literature curation

Genes (11):
- ACAD11 (acyl-CoA dehydrogenase family member 11)
- GCDH (glutaryl-CoA dehydrogenase)
- ETFA (electron transfer flavoprotein subunit alpha)
- ACAD10 (acyl-CoA dehydrogenase family member 10)
- IVD (isovaleryl-CoA dehydrogenase)
- ETFB (electron transfer flavoprotein subunit beta)
- ACADVL (acyl-CoA dehydrogenase very long chain)
- ACADL (acyl-CoA dehydrogenase long chain)
- ACADS (acyl-CoA dehydrogenase short chain)
- ETFDH (electron transfer flavoprotein dehydrogenase)
- ACADM (acyl-CoA dehydrogenase medium chain)
